Organism: Xenopus tropicalis
Source: Alliance of Genome Resources disease annotations
Evidence codes: IEA electronic annotation

Associated genes (1):
- yeats2 (YEATS domain containing 2): implicated via orthology, IEA based on YEATS2 (Hsa), Yeats2 (Dme)

Disease: familial adult myoclonic epilepsy 4
A familial adult myoclonic epilepsy that has material basis in heterozygous mutation in the YEATS2 gene on chromosome 3q27.1.
Identifier: DOID:0111693
Synonyms: FAME4; familial cortical myoclonic tremor and epilepsy 4; familial cortical myoclonic tremor with epilepsy 4; FCMTE4; YEATS2-RELATED CONDITION
Parent terms: is a autosomal dominant disease; is a familial adult myoclonic epilepsy
